# Pyrophosphate

Organism: Homo sapiens
Source: Harmonizome dataset HMDB Metabolites of Enzymes
Set type: metabolite
Association: protein-metabolite associations by manual literature curation
Measurement: association by literature curation

Genes (331):
POLG, SARS1, AACS, FNTB, POLR3GL, UBE2R2, MID1, QPRT, RABGGTB, UBE3C, DARS2, UBR5, RAD18, TERT, TRIT1, CARS1, PRIM1, RNF8, PON3, UBE2Q2, PRIM2, ADCY1, POLR2L, UBE2F, ACSL4,
FPGT, ADCY8, ERVK-6, TENT4A, WWP2, TARS1, PPAT, UBE3B, CBL, ADCY4, POLR3K, TUT1, MGRN1, UBE2Z, ACSBG2, MARCHF2, LARS2, UAP1L1, UBE2QL1, NMNAT3, YARS1, ACSBG1, CNOT4, NARS1, LIG4,
NPR2, GMPS, ZNRF2, PDSS1, PJA1, HARS1, PRPS1, UBE2C, CDS2, FANCL, MYCBP2, UBE2L3, RTCA, SIAH2, ALDH7A1, COASY, UBE2L6, PPA2, UBE2A, MAT2B, VARS2, UBE2D1, POLE4, POLR1C, PAPOLB,
GMPPA, PAPSS1, MARCHF3, TARS2, DUT, POLR2G, ADCY5, LNX1, BIRC6, TRIM33, SIAH1, TRIP12, TUT4, SMURF2, POLR3D, POLR1B, UBE2U, CDS1, UBE2D4, UBE2N, FICD, ACSM2A, UBE2E3, GMPPB, ACSM3,
HERC2, SAE1, UBE2H, POLG2, MAT1A, MARCHF9, MARCHF4, MYBBP1A, MARCHF8, MARS1, CMAS, POLR1H, CARS2, UBE2G2, TRIM63, GUCY2C, UAP1, RNF128, POLR3C, EARS2, POLR1D, GGPS1, CHFR, POLR3E, UBE2S,
UBE2B, POLL, POLB, ACSL1, HPRT1, RNGTT, PAPOLG, DZIP3, CGAS, REV3L, DNTT, POLRMT, PRPS2, POLR1F, GPHN, NUDT1, ACSL3, GUCY1B1, PARS2, PCYT1B, ADCY6, RNF144B, SMURF1, ADCY2, MOCS1,
POLR2A, TOPORS, GUCY1B2, ACSM6, POLR2J, TRNT1, UBA1, TRIM25, AASDH, ACSS3, PPA1, ACSM2B, UBE3A, PCYT2, CARNS1, UMPS, LARS1, PRPF19, ACSM5, POLH, RNF138, ACSM1, POLE, POLR3H, CBLC,
UBR4, GARS1, UBR1, ACSS2, POLR2J2, UBE2K, HUWE1, MIB1, UBR2, MARCHF1, NPR1, RABGGTA, NEDD4, ACSM4, MARCHF6, UBE2T, TENT2, GUCY2F, SYVN1, UBE2D2, POLR2B, POLD1, UBE2W, WARS1, ITPA,
AARS2, NUDT15, POLQ, POLR2K, ASNS, NAMPT, RARS1, FNTA, UBE2G1, UBE4A, CCNB1IP1, POLR3A, ZNRF1, KARS1, DARS1, POLR1E, RARS2, PAPSS2, PRUNE1, FDFT1, NRF1, UBE2E2, UBE2I, AASDHPPT, PAPOLA,
POLR2C, EPRS1, RNF20, UBA7, UHRF1, ADCY9, TRIM32, NEDD4L, NAPRT, POLE2, NMNAT2, VARS1, ASS1, COQ2, QARS, THG1L, UPRT, MARCHF5, POLR2D, NARS2, MARS2, NADSYN1, DCTPP1, MYLIP, LIG1,
GUCY1A2, AMFR, POLR2F, ADCY3, IARS1, ACSS1, TRIM11, TUT7, UBE2J1, POLA1, ADCY10, UBA6, POLK, NMNAT1, TRIM5, STUB1, LRSAM1, POLN, UBE2M, UBE2E1, UBE2Q1, POLR3G, LIG3, FLAD1, TARS3,
UBE2D3, COX10, MDM2, POLR2H, POLR3F, MTPAP, HARS2, GUCY2D, RNF5, COP1, FDPS, POLR2E, UBE2J2, ADCY7, FARSB, POLD2, PDSS2, UBE2O, UGP2, MOCS3, PCYT1A, POLE3, LHPP, POLR3B, AARS1,
PGGT1B, RTCB, POLM, ACSL6, YARS2, SLC27A2, GUCY1A1, POLR1A, SARS2, SLC27A5, IARS2, POLI, HLCS, APRT, MARCHF7, HERC1, TENT4B, UBE4B, MARCHF10, FARS2, WARS2, UBE2NL, POLR2I, FARSA, ACSL5,
UBA2, MAT2A, RNF2, PPCS, HDDC3, CDC34

Link: http://www.hmdb.ca/metabolites/HMDB00250
